absent epidermis stratum corneum
Mus musculus, Mouse Genome Informatics, Mammalian Phenotype annotations of single-gene genotypes

absence of the outer layer of the epidermis, composed of several layers of keratinized non-nucleated cells

Identifier: MP:0001241
Synonyms: absence of cornified layer; absent cornified layer; absent horny layer; absent stratum corneum
Parent terms: is a abnormal epidermis stratum corneum morphology

Genes whose perturbation gives this phenotype (9):
- Brca2 (breast cancer 2, early onset): Brca2<tm1Cbl>/Brca2<tm1Cbl> PMID:9398843
- Chuk (conserved helix-loop-helix ubiquitous kinase): Chuk<tm1Mka>/Chuk<tm1Mka> PMID:10195896; Chuk<tm1Ver>/Chuk<tm1Ver> PMID:10346820
- Irf6 (interferon regulatory factor 6): Irf6<tm1Mjd>/Irf6<tm1Mjd> PMID:17041603; Irf6<Gt(OST398253)Lex>/Irf6<Gt(OST398253)Lex> PMID:17041601
- Jup (junction plakoglobin): Jup<tm1Kem>/Jup<tm1Kem> PMID:8954745
- Kdf1 (keratinocyte differentiation factor 1): Kdf1<shd>/Kdf1<shd> PMID:24075906
- pf (pupoid fetus): pf/pf PMID:2443312
- Ripk4 (receptor-interacting serine-threonine kinase 4): Ripk4<tm1Pmh>/Ripk4<tm1Pmh> PMID:12194825
- Sfn (stratifin): Sfn<Er>/Sfn<Er> PMID:16239341
- Trp63 (transformation related protein 63): Trp63<tm2Brd>/Trp63<tm2Brd> PMID:10227293; Trp63<tm1Brd>/Trp63<tm1Brd> PMID:10227293
